Organism: Homo sapiens
Source: Harmonizome dataset TargetScan Predicted Nonconserved microRNA Targets
Set type: microRNA
Association: target gene-microRNA associations predicted using nonconserved miRNA seed sequences
Measurement: association by computational motif search

Genes (58):
GABBR2, PLD5, ACADVL, P4HA3, PDZD11, MAVS, C17orf67, COL6A2, ANKMY1, ATP8A2, YAP1, ADIRF, SLC66A1LP, CLEC10A, CAP2, DNAJC30, CXCR5, SARNP, LRRC74A, BTN3A1, AFDN, CDS1, B3GNT6, JAG2, MGAT5B,
CRIP2, TCF21, CARMIL3, ZNF148, APLP2, IFNAR2, CHLSN, RGMA, PPIL2, PLA2G4A, CDK14, COMMD1, BORA, NAA60, ZNF195, HNF1A, PTGR2, KIAA0513, TPPP, ATP7B, RAP1A, TXNDC12, WTIP, IRF9, GRB2,
SLC16A14, CALCOCO1, MTRF1L, LY9, SIN3A, MN1, LYRM7, TSC1

Set: hsa-miR-4737
Link: http://www.targetscan.org/cgi-bin/targetscan/vert_70/targetscan.cgi?mirg=hsa-miR-4737
